# Gamma delta T cells

Organism: Homo sapiens
Source: PanglaoDB
Organ: Immune system
Germ layer: Mesoderm

Canonical markers (40):
ADGRG1, ASPM, AURKB, BIRC5, CCL5, CCNB1, CD247, CD7, CENPA, CENPF, CLIC3, CST7, CTSW, FGFBP2, GNLY, GZMA, GZMB, H2AX, H2AZ1, HMGB2, HOPX, IFITM1, KLRD1, KLRF1, MKI67,
NKG7, NUSAP1, PCNA, PRF1, PTGDS, S100B, SPON2, STMN1, TOP2A, TRDC, TROAP, TUBA1B, TUBB, TYMS, UBE2C

Other markers (26):
TRDD1 TRDD2 TRDD3 TRDJ1 TRDJ2 TRDJ3 TRDJ4 TRDV1 TRDV2 TRDV3 TRGC1 TRGC2 TRGJ1 TRGJ2 TRGJP TRGJP1 TRGJP2 TRGV1 TRGV10 TRGV11 TRGV2 TRGV3 TRGV4 TRGV5 TRGV8
TRGV9
